Cambarus maculatus: curated Gene Ontology annotations
Source: UniProt-GOA
Evidence codes: ISS sequence or structural similarity

plasma membrane (cellular component, GO:0005886)
- RHO (Rhodopsin): located in, ISS
